GO term: positive regulation of signal transduction
Species: Homo sapiens
Database: Gene Ontology annotations
Description: Any process that activates or increases the frequency, rate or extent of signal transduction.
Identifier: GO:0009967
Synonyms: up regulation of signal transduction; up-regulation of signal transduction; upregulation of signal transduction
Parent terms: is a regulation of signal transduction; is a positive regulation of cell communication; is a positive regulation of signaling; is a positive regulation of response to stimulus
Regulates: positively regulates signal transduction
Child terms with annotated genes: positive regulation of cytokine-mediated signaling pathway (58); positive regulation of abscisic acid-activated signaling pathway (1); positive regulation of platelet-derived growth factor receptor signaling pathway (7); positive regulation of Wnt signaling pathway (143); positive regulation of vascular endothelial growth factor receptor signaling pathway (16); positive regulation of brain-derived neurotrophic factor receptor signaling pathway (2); positive regulation of lipopolysaccharide-mediated signaling pathway (11); positive regulation of insulin-like growth factor receptor signaling pathway (9); positive regulation of fibroblast growth factor receptor signaling pathway (8); positive regulation of G protein-coupled receptor signaling pathway (41); positive regulation of Notch signaling pathway (45); positive regulation of Toll signaling pathway (1); positive regulation of smoothened signaling pathway (42); positive regulation of insulin receptor signaling pathway (20); positive regulation of antigen receptor-mediated signaling pathway (25); positive regulation of neurotrophin TRK receptor signaling pathway (4); positive regulation of Fc receptor mediated stimulatory signaling pathway (6); positive regulation of growth hormone receptor signaling pathway (3); positive regulation of pattern recognition receptor signaling pathway (95); positive regulation of transmembrane receptor protein serine/threonine kinase signaling pathway (104); positive regulation of glutamate receptor signaling pathway (11); positive regulation of vascular endothelial growth factor signaling pathway (14); positive regulation of ERBB signaling pathway (34); positive regulation of ephrin receptor signaling pathway (1); positive regulation of Fas signaling pathway (2); positive regulation of sphingolipid mediated signaling pathway (1); positive regulation of hepatocyte growth factor receptor signaling pathway (1); positive regulation of intracellular signal transduction (1122); positive regulation of glucose mediated signaling pathway (3); positive regulation of receptor signaling pathway via STAT (55); positive regulation of CD40 signaling pathway (1); positive regulation of excitatory postsynaptic potential (32); positive regulation of integrin-mediated signaling pathway (13); positive regulation of apoptotic signaling pathway (108); positive regulation of semaphorin-plexin signaling pathway (1)
Aspect: biological process
Further genes annotated only to more specific terms: 1561
Evidence codes: IBA biological aspect of ancestor; IC inferred by curator; IEA electronic annotation; IMP mutant phenotype; ISS sequence or structural similarity; NAS non-traceable author statement

Genes annotated directly (6):
- ADIPOQ (adiponectin, C1Q and collagen domain containing): involved in, ISS PMID:12368907
- CD80 (CD80 molecule): involved in, NAS PMID:9915850
- CDKN2AIP (CDKN2A interacting protein): involved in, IMP PMID:15109303; IBA
- GATA3 (GATA binding protein 3): involved in, IMP PMID:19674970
- HOMER1 (homer scaffold protein 1): involved in, IC PMID:14505576
- ILK (integrin linked kinase): involved in, IMP PMID:10637513

Genes annotated directly: involved in, IEA (17):
- ADGRG1 (adhesion G protein-coupled receptor G1)
- TEK (TEK receptor tyrosine kinase)
- DLG5 (discs large MAGUK scaffold protein 5)
- SMURF2 (SMAD specific E3 ubiquitin protein ligase 2)
- SBNO1 (strawberry notch homolog 1)
- LIMS1 (LIM zinc finger domain containing 1)
- IRS1 (insulin receptor substrate 1)
- CD86 (CD86 molecule)
- LRRK1 (leucine rich repeat kinase 1)
- VPS35 (VPS35 retromer complex component)
- CASP8 (caspase 8)
- AXL (AXL receptor tyrosine kinase)
- NBPF26 (NBPF member 26)
- RNF220 (ring finger protein 220)
- SCUBE3 (signal peptide, CUB domain and EGF like domain containing 3)
- NOTCH2NLR (notch 2 N-terminal like R)
- PRKCA (protein kinase C alpha)
